Organism: Homo sapiens
Source: miEAA, MNDR precursor

microRNAs (12):
- hsa-mir-203a
- hsa-mir-1184-1
- hsa-mir-451a
- hsa-mir-1972-1
- hsa-mir-124-3
- hsa-mir-486-1
- hsa-mir-124-2
- hsa-mir-509-1
- hsa-mir-151a
- hsa-mir-664a
- hsa-mir-663a
- hsa-mir-371a

microRNA set: Lung Diseases
